# Spongioblastoma

Organism: Homo sapiens
Source: DisGeNET, all sources
Class: Neoplastic Process

Score 0.3 or more (8):
EWSR1, HES1, NOTCH2, PMS2, PON1, PTCH1, SMO, HEY1

UMLS: C0334584
